# orbit

Organism: Danio rerio
Source: Alliance of Genome Resources curated wild-type expression
Aspect: zebrafish anatomy

Anatomical space that is the concavity containing the eye.

Genes expressed here (1):
- emp2 (epithelial membrane protein 2): (Larval:Protruding-mouth, RNA in situ) PMID:24814193

Identifier: ZFA:0005558
Parent terms: is a anatomical space
